# GOBP_DNA_REPAIR_COMPLEX_ASSEMBLY

Organism: Homo sapiens
Source: MSigDB 2026.2.Hs, GO biological process

DNA repair complex assembly

Members (10):
BRCA2, DMC1, RAD51, RAD51C, RAD52, SFR1, SPIDR, SWI5, SWSAP1, ZSWIM7

Exact source: GO:0090735
